chr7 132069400 132099632
Sus scrofa, miEAA, miRBase Cluster precursor

microRNAs (4):
ssc-mir-136 ssc-mir-493 ssc-mir-432 ssc-mir-127
